Organism: Caenorhabditis elegans
Source: Gene Ontology annotations
Aspect: molecular function
Evidence codes: IBA biological aspect of ancestor

Genes annotated directly (1):
- C27H6.9: enables, IBA

GO term: single-stranded DNA 5'-3' DNA exonuclease activity
Catalysis of the sequential cleavage of nucleotides (such as mononucleotides or dinucleotides) from a free 5' terminus of a single-stranded DNA molecule.
Identifier: GO:0045145
Parent terms: is a single-stranded DNA exodeoxyribonuclease activity; is a 5'-3' DNA exonuclease activity
